Organism: Homo sapiens
Source: miEAA, GO Annotations indirect mature

microRNAs (320):
hsa-miR-548m, hsa-miR-302c-3p, hsa-miR-3120-3p, hsa-miR-7160-5p, hsa-miR-6721-5p, hsa-miR-4328, hsa-miR-3667-3p, hsa-miR-940, hsa-miR-6791-5p, hsa-miR-6734-3p, hsa-miR-6747-3p, hsa-miR-6825-5p, hsa-miR-449a, hsa-miR-3131, hsa-miR-6516-5p, hsa-miR-6515-3p, hsa-miR-4279, hsa-miR-6818-5p, hsa-miR-4310, hsa-miR-197-3p, hsa-miR-6890-3p, hsa-miR-4735-5p, hsa-miR-454-3p, hsa-miR-6840-3p, hsa-miR-4639-3p,
hsa-miR-552-3p, hsa-miR-335-3p, hsa-miR-744-5p, hsa-miR-3666, hsa-miR-877-3p, hsa-miR-23a-5p, hsa-miR-4757-5p, hsa-miR-128-3p, hsa-miR-4252, hsa-miR-6889-3p, hsa-miR-4514, hsa-miR-15a-5p, hsa-miR-302a-3p, hsa-miR-7977, hsa-miR-216b-3p, hsa-miR-1909-3p, hsa-miR-1303, hsa-miR-4735-3p, hsa-miR-155-5p, hsa-miR-2113, hsa-miR-221-3p, hsa-miR-5582-5p, hsa-miR-26b-5p, hsa-miR-24-3p, hsa-miR-4294,
hsa-miR-1297, hsa-miR-7854-3p, hsa-miR-2114-5p, hsa-miR-1228-3p, hsa-miR-4727-5p, hsa-miR-764, hsa-miR-338-3p, hsa-miR-1207-3p, hsa-miR-4659a-3p, hsa-miR-6867-5p, hsa-miR-520g-3p, hsa-miR-5691, hsa-miR-3157-5p, hsa-miR-150-5p, hsa-miR-4728-5p, hsa-miR-6833-3p, hsa-miR-148b-3p, hsa-miR-216a-5p, hsa-miR-6501-5p, hsa-miR-302b-3p, hsa-miR-6876-5p, hsa-miR-411-5p, hsa-miR-516b-3p, hsa-miR-4763-5p, hsa-miR-1236-3p,
hsa-miR-4763-3p, hsa-miR-6728-3p, hsa-miR-6504-3p, hsa-miR-6742-3p, hsa-miR-6864-3p, hsa-miR-652-3p, hsa-miR-512-5p, hsa-miR-93-5p, hsa-miR-6764-5p, hsa-miR-4430, hsa-miR-372-3p, hsa-miR-6891-5p, hsa-miR-7114-3p, hsa-miR-377-5p, hsa-miR-5692a, hsa-miR-622, hsa-miR-18a-5p, hsa-miR-6722-3p, hsa-miR-4755-3p, hsa-miR-301b-3p, hsa-miR-3190-5p, hsa-miR-520b-3p, hsa-miR-4699-5p, hsa-miR-4308, hsa-miR-6817-5p,
hsa-miR-6506-5p, hsa-miR-3123, hsa-miR-3612, hsa-miR-2277-5p, hsa-miR-4753-3p, hsa-miR-6800-3p, hsa-miR-627-3p, hsa-miR-367-5p, hsa-miR-3664-5p, hsa-miR-663b, hsa-miR-4736, hsa-miR-939-3p, hsa-miR-301a-3p, hsa-miR-574-5p, hsa-miR-147a, hsa-miR-4772-3p, hsa-miR-30e-3p, hsa-miR-6746-5p, hsa-miR-3160-5p, hsa-miR-130a-3p, hsa-miR-4478, hsa-miR-4722-3p, hsa-miR-570-5p, hsa-miR-5007-5p, hsa-miR-6808-5p,
hsa-miR-27b-3p, hsa-miR-1253, hsa-miR-4465, hsa-miR-27a-3p, hsa-miR-519d-3p, hsa-miR-3929, hsa-miR-4662a-5p, hsa-miR-320a-3p, hsa-miR-4524b-3p, hsa-miR-590-3p, hsa-miR-485-5p, hsa-miR-506-3p, hsa-miR-4726-3p, hsa-miR-656-5p, hsa-miR-2467-3p, hsa-miR-619-5p, hsa-miR-3910, hsa-miR-4687-5p, hsa-miR-2115-3p, hsa-miR-6778-3p, hsa-miR-4684-5p, hsa-miR-4479, hsa-miR-6785-5p, hsa-miR-1468-3p, hsa-miR-6832-3p,
hsa-miR-6881-3p, hsa-miR-520h, hsa-miR-212-5p, hsa-miR-223-5p, hsa-miR-129-5p, hsa-miR-7113-3p, hsa-miR-4438, hsa-miR-7112-5p, hsa-miR-6736-3p, hsa-miR-335-5p, hsa-miR-4292, hsa-miR-8055, hsa-miR-6765-3p, hsa-miR-1249-5p, hsa-miR-130b-5p, hsa-miR-6783-3p, hsa-miR-6794-3p, hsa-miR-8074, hsa-miR-449b-5p, hsa-miR-4295, hsa-miR-500a-3p, hsa-miR-6832-5p, hsa-miR-3652, hsa-miR-8062, hsa-miR-4775,
hsa-miR-130b-3p, hsa-miR-4691-3p, hsa-miR-548p, hsa-miR-342-3p, hsa-miR-4519, hsa-miR-148a-3p, hsa-miR-6823-5p, hsa-miR-1304-3p, hsa-miR-124-3p, hsa-miR-6771-5p, hsa-miR-520d-3p, hsa-miR-186-3p, hsa-miR-1267, hsa-miR-7157-5p, hsa-miR-539-5p, hsa-miR-6807-5p, hsa-miR-4750-3p, hsa-miR-548av-3p, hsa-miR-3166, hsa-miR-4661-5p, hsa-miR-7111-3p, hsa-miR-3714, hsa-miR-149-3p, hsa-miR-6878-3p, hsa-miR-8485,
hsa-miR-5589-5p, hsa-miR-302d-3p, hsa-miR-1305, hsa-miR-611, hsa-miR-1976, hsa-miR-18b-5p, hsa-miR-744-3p, hsa-miR-5739, hsa-miR-513a-5p, hsa-miR-106b-5p, hsa-miR-4768-5p, hsa-miR-6809-3p, hsa-miR-7162-5p, hsa-miR-6513-3p, hsa-miR-6813-3p, hsa-miR-1180-5p, hsa-miR-3672, hsa-miR-548s, hsa-miR-6797-5p, hsa-miR-4311, hsa-miR-4649-3p, hsa-miR-92b-3p, hsa-miR-1207-5p, hsa-miR-4659b-3p, hsa-miR-1343-3p,
hsa-miR-6086, hsa-miR-545-3p, hsa-miR-4698, hsa-miR-6852-5p, hsa-miR-520a-3p, hsa-miR-7151-3p, hsa-miR-449c-5p, hsa-miR-4257, hsa-miR-6880-5p, hsa-miR-183-5p, hsa-miR-580-3p, hsa-miR-6805-3p, hsa-miR-664a-5p, hsa-miR-2115-5p, hsa-miR-4692, hsa-miR-607, hsa-miR-4797-5p, hsa-miR-6783-5p, hsa-miR-4731-5p, hsa-miR-603, hsa-miR-6780a-3p, hsa-miR-4769-3p, hsa-miR-1289, hsa-miR-4711-5p, hsa-miR-4309,
hsa-miR-6511a-5p, hsa-miR-548ba, hsa-miR-4423-5p, hsa-miR-3675-3p, hsa-miR-8083, hsa-miR-766-5p, hsa-miR-6787-3p, hsa-miR-6823-3p, hsa-miR-632, hsa-miR-6884-5p, hsa-miR-516a-3p, hsa-miR-30a-3p, hsa-miR-20a-5p, hsa-miR-5189-3p, hsa-miR-4428, hsa-miR-665, hsa-miR-23b-5p, hsa-miR-5010-3p, hsa-miR-20b-5p, hsa-miR-1304-5p, hsa-miR-9500, hsa-miR-6804-3p, hsa-miR-1910-3p, hsa-miR-1915-3p, hsa-miR-10a-5p,
hsa-miR-26a-5p, hsa-miR-548au-3p, hsa-miR-5588-3p, hsa-miR-4701-5p, hsa-miR-6885-3p, hsa-miR-4476, hsa-miR-6883-5p, hsa-miR-512-3p, hsa-miR-373-3p, hsa-miR-3926, hsa-miR-6509-5p, hsa-miR-6727-3p, hsa-miR-6770-5p, hsa-miR-4284, hsa-miR-6844, hsa-miR-455-3p, hsa-miR-4695-5p, hsa-miR-548ag, hsa-miR-3173-3p, hsa-miR-650, hsa-miR-8063, hsa-miR-34c-5p, hsa-miR-17-5p, hsa-miR-520c-3p, hsa-miR-30a-5p,
hsa-miR-6893-5p, hsa-miR-520e-3p, hsa-miR-371a-3p, hsa-miR-152-3p, hsa-miR-548ai, hsa-miR-548c-3p, hsa-miR-302e, hsa-miR-4794, hsa-miR-6134, hsa-miR-518f-3p, hsa-miR-3198, hsa-miR-146b-5p, hsa-miR-4738-3p, hsa-miR-6744-3p, hsa-miR-5089-5p, hsa-miR-30d-3p, hsa-miR-1827, hsa-miR-4524a-3p, hsa-miR-34a-5p, hsa-miR-5690

microRNA set: phospholipase A2 activity (GO:0004623)
